Organism: Drosophila melanogaster
Source: FlyEnrichr library GO Biological Process GeneRIF Predicted zscore
Set type: genes predicted for the term from their co-expression with genes already linked to it

Genes (17):
- rod (rough deal)
- asp (abnormal spindle)
- Marcal1 (Marcal1)
- srl (spargel)
- Spc105R (Spc105-related)
- nito (spenito)
- PolD1 (DNA polymerase delta subunit 1)
- mus101 (mutagen-sensitive 101)
- Sym (Symplekin)
- mu2 (mutator 2)
- Sas-4 (Spindle assembly abnormal 4)
- Nup358 (Nucleoporin 358kD)
- Cenp-C (Centromeric protein-C)
- Acf (ATP-dependent chromatin assembly factor large subunit)
- rig (rigor mortis)
- PolH (DNA polymerase eta)
- Nup154 (Nucleoporin 154kD)

Gene list: meiotic DNA repair synthesis (GO:0000711)
